# ZNF595 (zinc finger protein 595)

Organism: Homo sapiens
Source: ChEA3 tissue library, osteoblast
Content: genes co-expressed with the factor in samples of this tissue

Co-expressed genes (300):
H3C11, RP11-613M10.8, H2AC14, H4C11, PLLP, H3C3, H2AC16, PPEF2, H3C2, H2AC17, H3C1, H2AC12, H2AC13, MAPK9, H4C3, ZNF557, NRSN1, AP004289.1, RP11-430H12.2, SPATA6L, H2BC13, H2BC7, RP1-27C22.1, LHFPL5, PTBP2,
H1-5, AP002962.1, ZNF442, RP11-226E21.4, PKD2L2, H2AC8, RP11-320P11.1, PCDHGB8P, GPR137C, H3C10, H2BC10, RP11-170N16.2, RP11-453N18.1, DIP2C-AS1, H2BC3, EIF4E2P1, H1-4, SLC1A6, H2AC21, H4C13, RP11-673D15.7, POU5F2, AC093084.1, H2AC4, FAM133CP,
AP004290.1, AL358113.1, ACSM5, PLCG2, ANGPTL3, H2BC15, EFCAB5, AC083875.2, RIMBP3C, RPS26P5, OR3D1P, ADAM32, RP11-393I2.2, RP11-768G7.1, AP000857.2, RPS3AP42, ANAPC10P1, TRAPPC3L, SUMO2P8, AC069063.2, MTCYBP32, H4C6, ARHGAP15, SLC25A47P1, RP11-180I4.1,
RP11-21M7.2, CIAO2AP1, RP11-475D10.5, OR12D3, TRAPPC2P2, NFU1P2, RP11-454F8.2, MRPS21P7, RP11-603K19.1, GNG10P1, H2BC14, TMEM14EP, RSU1P3, ZNF451, PCDHGA8, RP11-19G24.2, AFG2A, DDX3P2, AC005086.3, H2AC11, MTRNR2L10, RP1-34B20.21, MKRN5P, TNPO1P1, HMGB1P23,
MTRNR2L13, TAS2R30, MEGF11, CHCHD4P5, RP11-277I20.2, ASPA, ZSWIM1, LIN7C, ANKRD30BL, AC004945.1, CTB-20D2.1, FMO3, GLRX5, CTD-2008O4.1, ZNF121, ZNF415P1, RP11-81B10.2, USP3, CTC-527H23.1, EVI2A, RP11-795J1.2, KCNJ13, MTRNR2L12, H4C4, HSBP1P1,
NIP7P3, DYNAP, GDAP2, CTA-298G8.2, AP000769.1, HNRNPRP1, RPSAP57, DNAH14, SLC22A25, CTB-159G17.4, ZNF490, HNRNPA1P29, PCCA, SPATA17, RPS4XP5, ETF1P2, BMP2KL, RP11-384L8.2, CTD-2017C7.3, KIAA0825, AC013286.1, CTD-2542C24.9, RP11-551L14.4, RAB37, CD6,
CCDC169, MTRNR2L1, RP11-182I10.2, PSAPL1, RP11-3K24.3, ELOBP4, HLA-DPB2, RP4-777G9.1, RP11-201O14.1, H4C16, SNRPGP18, RP11-162A12.3, RP11-386I23.1, AP3B2, APOBEC4, H3C12, RP11-5N19.3, H2BC17, RP11-144O23.22, B3GALNT1P1, RP11-486G15.1, C6orf163, OMG, IL7, HLA-Z,
TAS2R64P, RP11-613H2.1, DNAH7, STON2, RP11-124L9.1, RP11-157K17.5, H4C5, RP11-193I22.2, H3C13, BMS1P22, ELOA3P, RP11-410C4.2, CTD-2278B20.1, SNRPCP17, RP11-673D15.8, ZNF141, B4GALNT2, LONRF2P1, RP11-9J18.1, RP11-8L18.2, RPL18P10, BLID, SLCO4C1, NXNL2, PHF3,
RP11-176H8.1, MARK2P8, ICA1L, RPS16P5, RP1-102G20.4, SHOC1, RPL21P23, RP11-1264N5.1, ACSM2B, RPL36AP48, TBC1D31, GPR18, CA1, ZNF426, RP11-2J18.1, RP11-709A23.2, TIGD1, KATNBL1P2, KRT18P12, RP11-167P22.4, DELEC1, DDX18P5, ZNF460, TAS2R18P, AC096921.2,
ANKAR, PRR13P1, RP11-731D1.3, H3C15, H3C14, RP11-749H20.3, MTRNR2L8, CIMIP7, OFD1P17, ZNF562, GS1-165B14.2, RP11-211A18.1, LARP4P, MPV17L, AC006355.3, UBE2FP2, EIF1AD, FCRL5, RP11-467I20.4, RP11-43D4.2, CBX5P1, UGT1A1, PHB1P2, TAS2R9, AC016549.1,
TAS2R43, APLF, ZNF876P, RP11-288K12.1, UHRF2P1, GPR22, CEP295NL, AC000367.1, VNN3P, RP11-123C21.3, ZNF250, CHL1, RPS15AP6, GAPDHP54, BMS1P7, H4C2, SMG1P3, H2AC19, RP4-597J3.1, ERVFRD-1, DIPK2B, MTRNR2L6, ATP8A2P2, COX6CP14, KCND2,
EFCAB12, ERVW-1, RTL1, RP11-252A24.2, EML6, PIGQP1, TSPAN19, MTND4P32, SMG1P1, AC004076.9, H2BC4, SPATA31G1, NOTCH2NLA, RP5-1166A24.1, RP11-578F21.1, FBXO15, RP11-420B22.2, SLC24A2, MRPS30, ILF2P1, SPCS1, MPPED2, LECT2, AC007327.6, RP11-475E11.2
